# EIL3 binding targets

Organism: Arabidopsis thaliana
Source: Plant Cistrome DAP-seq (O'Malley et al. 2016)
Assay: DAP-seq on native, methylated leaf genomic DNA
Peaks: 214
Target rule: peak summit from 1,000 bp upstream to 200 bp downstream of the gene start

Genes with a peak near their start (85):
APK, APR1, APR2, APR3, APS1, ASE3, AT1G04770, AT1G12030, AT1G55240, AT1G55260, AT1G62181, AT1G66810, AT1G66820, AT1G75280, AT1G75290, AT1G77670, AT1G78010, AT2G01023, AT2G03630, AT2G08986, AT2G11891, AT2G20725, AT2G32487, AT2G34210, AT2G38580,
AT2G40710, AT3G05400, AT3G09735, AT3G56200, AT3G58600, AT3G58610, AT4G03165, AT4G03170, AT4G03410, AT4G11670, AT4G17840, AT4G20820, AT5G01542, AT5G14850, AT5G14860, AT5G16280, AT5G26220, AT5G27300, AT5G38160, AT5G41400, AT5G41614, AT5G46230, AT5G49750, AT5G56100, AT5G64540,
ATSDI1, BAS, BGLU28, DER1, DFL2, DHAR2, DIN2, EDA24, ESL1, ftsh7, GDU6, GL3, HL, LSU1, LSU2, LSU3, MGL, MIR395d, MIR395e, MIR395f, MSRB4, MSRB5, NAC088, PMI15, PRMT4B,
PYD4, SEC1A, SHM7, SIR, SNG1, SULTR4;1, SULTR4;2, SYP71, UBC18, ZIFL1

Family: EIL
Product: ETHYLENE-INSENSITIVE3-like 3
GEO sample: GSM1925286
